Organism: Homo sapiens
Source: miEAA, miRTarBase mature

microRNAs (1):
- hsa-miR-17-3p

microRNA set: GRPR
